bubble DNA binding
Schizosaccharomyces pombe, Gene Ontology annotations

Binding to DNA segment that contains a bubble. A bubble occurs when DNA contains a region of unpaired, single-stranded DNA flanked on both sides by regions of paired, double-stranded DNA.

Identifier: GO:0000405
Parent terms: is a DNA secondary structure binding
Aspect: molecular function
Evidence codes: IDA direct assay

Genes annotated directly (4):
- ctp1 (CtIP family endonuclease): enables, IDA PMID:25580577
- hrq1 (RecQ type DNA helicase Hrq1): enables, IDA PMID:22064477
- mrc1 (claspin): enables, IDA PMID:20924116
- prf1 (RNA polymerase II-associated Paf1 complex protein): enables, IDA PMID:32366382
